# resistance to hypothemycin

Organism: Schizosaccharomyces pombe
Source: PomBase single-locus phenotype annotations

An increased chemical resistance phenotype observed in the vegetative growth phase of the life cycle in which cells grow in the presence of a higher concentration of hypothemycin than normal.

Genes whose perturbation gives this phenotype (1):
- psu1 (beta-glucosidase Psu1): psu1+ (wild_type, Overexpression, cell growth assay) PMID:10462482

Identifier: FYPO:0003493
Synonyms: resistance to hypothemycin during vegetative growth; resistant to hypothemycin
Parent terms: is a increased resistance to chemical during vegetative growth
